Juvenile cataract-microcornea-renal glucosuria syndrome ORPHA:247794
Homo sapiens, Enrichr library Orphanet Augmented 2021

Set type: genes associated with a disease
Resource: http://www.orphadata.org/

Genes (101):
PLCE1, COL27A1, SORBS2, EDNRA, ALPK3, PTPN14, FERMT2, GULP1, SLC16A12, MPDZ, CSRP2, TRIM55, AASS, NCKAP1, PRSS42P, BMPR1A, CHST9, CAP2, IP6K3, RASSF8, C6, PAPPA2, PLEKHA5, MYOCD, GPX8,
RGN, TJP1, PRSS45P, TPM1, ENPP1, GJA1, RASSF9, ANKRD1, CCN2, FN1, MYOZ2, SMARCA1, CCDC8, RBMS3, DMD, WWTR1, CEP112, DZIP1, MYL3, TMEM200B, NAV2, VLDLR, PARVA, CDH6, CGNL1,
FZD4, ROR1, AOX1, FILIP1, BHMT, SLC7A2, CNKSR3, FIGN, COL8A1, C7, FRAS1, PPP2R3A, LMCD1, FBLIM1, THSD4, COL21A1, COL4A1, ARHGAP29, PHLDB2, PAPPA, TEAD1, MATN2, NRK, PPP1R3C, CAV2,
PRSS44P, LAMB1, DCBLD2, CNN1, CFL2, ADAMTS12, UACA, BHMT2, SLC16A2, LRRC2, PRKAA2, MASP1, ALDH7A1, TACC2, ACADL, PDLIM5, SPATS2L, SLC38A4, PCYOX1, ADGRL2, BICC1, FARP1, RBPMS, PTPN21, ITGA1,
TSPAN6
